Organism: Mus musculus
Source: miEAA, GO Annotations indirect mature

microRNAs (26):
mmu-miR-124-3p, mmu-miR-139-5p, mmu-miR-146a-3p, mmu-miR-146a-5p, mmu-miR-146b-5p, mmu-miR-16-5p, mmu-miR-181a-5p, mmu-miR-199b-3p, mmu-miR-3101-5p, mmu-miR-340-5p, mmu-miR-344b-3p, mmu-miR-34a-3p, mmu-miR-34a-5p, mmu-miR-34b-5p, mmu-miR-34c-5p, mmu-miR-380-3p, mmu-miR-381-3p, mmu-miR-465a-5p, mmu-miR-465b-5p, mmu-miR-465c-5p, mmu-miR-466d-5p, mmu-miR-466i-5p, mmu-miR-466k, mmu-miR-466l-5p, mmu-miR-539-3p,
mmu-miR-669f-3p

microRNA set: distal tubule development (GO:0072017)
